Gene set: dynactin
Species: Homo sapiens
Database: Harmonizome dataset GeneRIF Biological Term Annotations
Set type: biological term
Association: gene-biological term associations from literature-supported statements describing functions of genes
Measurement: association by literature curation

Genes (18):
- DCTN6 (dynactin subunit 6)
- NDE1 (nudE neurodevelopment protein 1)
- PLK1 (polo like kinase 1)
- RILP (Rab interacting lysosomal protein)
- REST (RE1 silencing transcription factor)
- MAPT (microtubule associated protein tau)
- PAFAH1B1 (platelet activating factor acetylhydrolase 1b regulatory subunit 1)
- DCTN2 (dynactin subunit 2)
- HAP1 (huntingtin associated protein 1)
- DCTN4 (dynactin subunit 4)
- DCTN1 (dynactin subunit 1)
- DYNC1H1 (dynein cytoplasmic 1 heavy chain 1)
- SLK (STE20 like kinase)
- PIM1 (Pim-1 proto-oncogene, serine/threonine kinase)
- NDEL1 (nudE neurodevelopment protein 1 like 1)
- HTT (huntingtin)
- PARD6A (par-6 family cell polarity regulator alpha)
- ZW10 (zw10 kinetochore protein)
